Organism: Homo sapiens
Source: Harmonizome dataset CTD Gene-Disease Associations
Set type: disease
Association: gene-disease associations by manual literature curation
Measurement: association by literature curation

Genes (199):
RAI1, ADCYAP1, SLC22A2, CYP3A4, DRD2, PRL, KCNH2, HTR2C, FOS, CASP3, CYP2D6, MAPK1, BDNF, ABCB1, DRD1, MAPK3, GABRA1, GABRG2, CAT, TNF, HTR1A, NPY, HTR2A, BAX, CRH,
TAC1, HMGCS1, BCL2, JUN, CYP2C9, EGR1, ARC, IL6, CYP2C19, MAOB, TH, SLC6A4, GAD1, DRD3, SOD1, NOS2, MAPK8, CYP1A2, PENK, GABRB3, MAOA, GRIN2A, CREB1, GOT2, DRD4,
INHBE, CXCL8, CAMK2A, CASP7, COMT, RELA, NR3C1, HOMER1, GRIN2B, POMC, FOSB, SREBF1, EGR2, ADORA1, NFKB1, ABCG2, NTF3, REN, IL1B, AKT1, NR1I2, SLC22A3, DEPP1, WIPI1, GRIA2,
ACHE, SOD2, JUNB, OPRM1, GDPD3, CREM, NUPR1, HRH1, SREBF2, HTR6, FAS, GSK3B, CTNNB1, DUSP1, IFNG, PPP3CA, GSTP1, NR0B2, GRIA1, HMOX1, RGS2, GRIN1, ADRA2A, PPP1R1B, CALCA,
SCD, GABRA2, SLC6A3, GAD2, INS, SULT1A1, FNDC4, GRIK5, SERPINA3, GABBR1, IL1A, GABRB1, HTR3A, CNR1, GNAI2, SLC17A6, ADORA2A, ASAH1, LSS, IL10, RELN, SLC22A1, KCNJ3, NCAN, SC5D,
KCNJ6, VEGFA, TAGLN, CYP2E1, PLP1, CCND1, ATP6V1B2, AP1S1, AVP, SLC6A2, EFNA2, SYN2, GFAP, CYP2B6, CES2, GABRA4, HTR1B, SERPINI1, NR4A1, RGS4, EIF4B, CYP1A1, GABRB2, MAPK14, RAPGEF4,
PRKCB, PKM, NTS, MAP2, APP, ST13, UGT1A1, SLC18A2, NGF, GSK3A, DUSP6, FOSL2, FABP1, CALM2, HPN, ASNS, NR1D1, CDK5, INHA, CASP9, KCNN2, PDYN, TP53, FGF2, CXCL1,
PVALB, TRHR, PRPF38B, CAMK4, CCL2, GRM1, AGT, ATP1A1, PPARGC1A, ALDH1A1, DCAF8, LARGE1, MAP1A, PDE4B, CCKBR, KCNA1, GRM5, UGT2B17, AVPR1A, GNAI1, MBP, RASGRF1, SLC2A3, GRIA3

Gene list: Psychomotor Agitation
Link: http://ctdbase.org/detail.go?type=disease&acc=MESH:D011595
